Organism: Homo sapiens
Source: miEAA, GO Annotations indirect mature

microRNAs (83):
hsa-miR-20a-5p hsa-miR-34c-3p hsa-miR-195-5p hsa-miR-4698 hsa-miR-15b-5p hsa-miR-586 hsa-miR-499a-3p hsa-miR-6888-5p hsa-miR-101-3p hsa-miR-193b-3p hsa-miR-26b-5p hsa-let-7e-5p hsa-miR-4306 hsa-miR-499b-3p hsa-miR-7112-3p hsa-miR-1321 hsa-miR-7157-5p hsa-let-7c-5p hsa-miR-548t-5p hsa-miR-202-3p hsa-miR-362-3p hsa-miR-6838-5p hsa-miR-192-5p hsa-miR-17-5p hsa-miR-4310
hsa-miR-181c-5p hsa-miR-337-3p hsa-miR-4799-5p hsa-miR-922 hsa-miR-378a-5p hsa-miR-4699-3p hsa-miR-107 hsa-miR-106b-5p hsa-let-7a-5p hsa-miR-664a-3p hsa-miR-329-3p hsa-miR-202-5p hsa-miR-16-5p hsa-miR-218-5p hsa-miR-4739 hsa-miR-8063 hsa-miR-216b-3p hsa-miR-484 hsa-miR-4666a-5p hsa-miR-335-5p hsa-miR-4257 hsa-miR-23c hsa-miR-6799-5p hsa-miR-103a-3p hsa-miR-23a-3p
hsa-miR-497-5p hsa-miR-377-3p hsa-miR-4700-3p hsa-miR-595 hsa-miR-3159 hsa-miR-331-3p hsa-miR-1226-3p hsa-miR-4756-5p hsa-miR-215-5p hsa-miR-93-5p hsa-miR-2467-3p hsa-miR-25-3p hsa-let-7b-5p hsa-miR-603 hsa-miR-130a-5p hsa-miR-6760-5p hsa-miR-185-5p hsa-miR-181d-5p hsa-miR-424-5p hsa-miR-181b-5p hsa-miR-519d-3p hsa-miR-3162-5p hsa-miR-7151-3p hsa-miR-548az-5p hsa-miR-182-3p
hsa-miR-412-3p hsa-miR-4262 hsa-miR-15a-5p hsa-miR-23b-3p hsa-miR-3941 hsa-miR-20b-5p hsa-miR-181a-5p hsa-miR-4644

microRNA set: 7-methylguanosine mRNA capping (GO:0006370)
